Organism: Homo sapiens
Source: DisGeNET, all sources
Class: Finding

Score 0.1 to 0.3 (7):
- IGHMBP2 (immunoglobulin mu DNA binding protein 2)
- LMNA (lamin A/C)
- MECP2 (methyl-CpG binding protein 2)
- TGFB3 (transforming growth factor beta 3)
- ZMPSTE24 (zinc metallopeptidase STE24)
- CCDC47 (coiled-coil domain containing 47)
- COG8 (component of oligomeric golgi complex 8)

Disease: Bilateral coxa valga
UMLS: C3810018
